# Alpha-2 deficient collagen disease

Organism: Homo sapiens
Source: Enrichr library Rare Diseases AutoRIF ARCHS4 Predictions
Set type: genes associated with a disease
Resource: https://amp.pharm.mssm.edu/geneshot/

Genes (200):
LRP10, TRIM25, ZYX, CREG1, ENG, MVP, LASP1, MAP2K3, CD4, PLAUR, TGFB1, SEPTIN9, ARHGEF2, DUSP5, ABCD1, MAPKAPK2, IGF2R, SOCS3, MGAT1, GADD45B, ZNFX1, PDCD1LG2, STAT5A, TMEM127, FURIN,
RAB5C, TOM1, CLCF1, AMPD3, NAGLU, RAB35, CEBPB, CD40, PILRA, TMBIM1, ARHGAP31, IER3, PIK3R5, LAMP1, LITAF, NFKBIE, STX11, TICAM1, RAB7B, CXCL3, HLA-A, STAT6, TNFRSF14, CSF1, TNIP1,
LILRB4, IL10RA, RNF19B, ABCC1, RHOG, TNFRSF1A, EFEMP2, CTSZ, LILRB2, ANXA11, SERPINB8, PXDC1, TLN1, CTSB, UNC93B1, METRNL, CD68, CCL3L3, KHNYN, GRAMD1A, ICAM1, PTGS2, FTL, CTSA, TPRA1,
ZDHHC5, HELZ2, EHBP1L1, AP5B1, TAP1, S100A11, NFKB2, TRIP10, SOCS1, SLC15A3, HCK, NFKB1, FTH1, SNX9, DRAM1, MMP19, SLC39A13, IL1RN, MMP14, PLXND1, CCRL2, PTPN1, CHPF2, LRP1, SBNO2,
ACSL1, OSCAR, SZRD1, ADORA2A, SPHK1, GRINA, RAPGEF1, SDF4, SLAMF7, LGALS1, DHX58, CCR5, IFNGR2, SIRPA, PRKCD, TIMP2, GRN, WDR81, GPR84, PLEKHO2, CD274, PPARD, OGFR, TLR2, CAPZB,
TNFRSF1B, IL1B, IL15RA, WDR1, MAN2B1, RELB, FOSL2, PSAP, STK40, EHD4, TBC1D2B, SRC, SQOR, SIGLEC1, AP5Z1, GAA, LGALS9, PLEKHM2, SLC2A6, IL4R, BCL3, SLC16A3, SLC43A2, ELL, GBP2,
GAK, PPP1R18, EML3, TNFAIP2, VASP, PFKFB3, ISY1-RAB43, RNH1, FBRS, RCN3, TFE3, CHMP4B, RRAS, SEC61A1, IRAK2, TCIRG1, TNS3, EHD1, GNAI2, ELF4, FCGRT, PIM3, LACTB, CH507-9B2.1, SPSB1,
TYMP, PARP10, PNPLA6, MYO9B, ADM, CTDSP1, TPP1, IRF5, TSPAN4, MSC, TRAF1, MYH9, EMP3, NINJ1, RIPK1, EMILIN2, ZC3H12A, EHD2, ANXA6, TSPO, PLEKHO1, NUCB1, ARAP1, MOB3C, PML
